Organism: Homo sapiens
Source: Harmonizome dataset MotifMap Predicted Transcription Factor Targets
Set type: transcription factor
Association: target gene-transcription factor associations predicted using known transcription factor binding site motifs
Measurement: association by computational motif search

Genes (742):
PHOSPHO1, PPM1E, MIR548AD, LDB1, ATXN7L2, BLCAP, ANAPC2, PMFBP1, UMOD, LRTM1, MYCN, DRP2, FITM1, UBE2C, SRGAP3, DLG4, SF3B2, HOXD3, TMEM35A, KRTAP1-4, ACSF2, SCUBE3, TGFBI, CEP15, CACNA1E,
CLSTN3, KLHDC8A, PRSS37, SPECC1, SYNPO, GBX2, LRRC24, ANPEP, EVL, ASF1B, MIR548Q, SNORD112, MYL11, MT-TA, LTBP4, LOC100506100, MED24, AP3B1, ACTN3, RIIAD1, ATOX1, CCDC120, DNM1, RIMS2, SLC35H1,
TCF12, SOX13, CERCAM, MSL1, TMEM132E, KCTD1, USP43, CCDC140, DTNA, IFT122, MIR1203, DUSP7, BRPF1, PHC3, GNAI2, TMC8, SIDT2, ACTN1, MRPL34, EPN2, SEL1L2, PCIF1, ASPH, FMNL1, FLJ44635,
NPAS1, BTG2, MIR647, ROBO1, PPFIA4, PABPC5, BICDL2, SLC31A2, CHTOP, RAB15, PTPN14, ADGRG6, TSFM, ATXN2L, MIR2113, MBNL2, FOXP2, MIR22, CDH20, NBL1, SAMD11, LIN37, AP2A1, NDRG3, CDKN2C,
CARMIL1, BCORL1, ARRDC2, MLLT11, SAMD4A, MIR130A, CTNNB1, DAP, NAA11, MIR4318, LRCH1, SLC35B1, MIR938, PPP2R2B-IT1, GADD45GIP1, EP300, DAB2IP, CREB3L1, ASF1A, USP9X, GPBP1, PLAAT3, UBL7, TSPOAP1-AS1, GLI1,
TP53, CDK11B, NYAP2, SIX5, TMEM44, TUSC2, KLHL4, SFXN5, LINC00840, HAAO, BMAL1, ARK2N, RAI2, VPS16, RPS6KA1, DIS3L2, RAVER2, ZW10, STRC, SH2B3, IRF1, RNH1, SLC44A5, NT5C3B, DGAT1,
DYNLL2, ZRANB1, UIMC1, GPX1, DMWD, ARHGEF12, PRMT2IP, PIAS1, NPPC, KCNE5, FIBP, SRPK3, BRD8, MAP3K6, OTOG, MACF1, LDLRAD4, TNS1, C3orf52, FOXP4, HOXB1, SNORD45B, POMT2, CNTN2, GRIK2,
DAPK2, ABI3, IQCJ-SCHIP1, RASSF1, DDR1, DBH, ARHGEF25, CCDC88B, NRSN1, CACNB3, MIR1178, C1QC, PDE6C, IL2RB, YPEL3, IQCJ, CACHD1, PIK3CB, ATF7, LPP, SERTM1, MANEAL, RHBDD3, VEGFC, GNAS,
PHLDB2, MIR10A, SIAE, PPFIBP2, RTTN, MED8, RCAN3, TMTC2, FILIP1L, KCNQ1DN, MIR3671, PRDM8, ITGBL1, SPINK4, ELAVL4, ZNF536, TMEM200A, SLC6A13, MPRIP, PLTP, CDK18, IRX6, SEZ6L, CNOT2, MIR4768,
CEP95, MFNG, ANKRD13A, VWA5B2, HM13-AS1, ELF3, MAPK7, RPLP0P2, GPR153, TLE1, IL10, ATF3, KLF5, DENND1A, CHD9, MAP7D1, EPHB2, MTUS2, PHKA2-AS1, SMTN, ABCA4, LHX1, BNC2, HOXA9, MST1,
LINC00538, KALRN, CAMK2A, WDR74, STAC2, HOXA10-HOXA9, SERINC5, UPK1A-AS1, FSCN1, IL11RA, LRP1, HMGA2, DDOST, STIM1, NTHL1, TTC17, TMCC2, NR4A1, COQ8B, FCRLA, TMPRSS11A, CREB5, MAP4, KLHDC7A, EDC4,
GPC4, SHMT1, KCNJ11, BTBD8, GAS1, ATRNL1, THSD7B, PRR5-ARHGAP8, PLD1, SPEG, MTMR10, DAO, ATP10D, NLGN1, SNORD27, NFIB, SATB1, GPRC5B, NUMA1, OXR1, SLCO3A1, MLLT6, PPM1M, TPD52L1, GADD45G,
AMMECR1, EGFEM1P, KLHDC9, SQSTM1, GZMH, NLGN3, TMIE, DLGAP1-AS1, CRYBA1, TRIM8, MYH9, CHAC1, RAD23B, KCNMA1, UCN2, ZFHX4, PTGS1, PCCA-AS1, MITF, CCDC134, FLRT2, LOC100505835, LFNG, PPP1R1B, MIR105-2,
STRIP2, PSTPIP1, TUT1, NIPAL3, SOCS2-AS1, DENND1B, GABRR2, BCL2L1, B3GALT2, CBX6, LOC113230, ENOX1, PTPRF, PINLYP, LHX9, AHSP, ESRRA, NECTIN1, FOXP3, CPA4, PODN, ADO, TMEM229B, CCDC141, COL1A2,
HOTAIRM1, ENKD1, SLC22A8, ABRACL, PSMB5, NTRK2, MARS1, EVI5L, DUSP15, LGR6, FBL, CCNDBP1, ATP8B2, NFASC, TWIST2, SERTAD3, SLC24A1, HIGD1B, KIF5C, NAMA, GAK, RALGAPA2, NSD1, TNR, CYC1,
IL16, NPM3, MYH6, GPT, TFEC, WWC1, ST7, DLL3, HNF4A, CDON, AGAP2, KCNJ6, SCG5, VEGFA, PRKCG, GPR37L1, SLC25A34, PFDN5, CD93, IQCH, BLOC1S1, MIR142, STAU2, DQX1, PAAF1,
NTRK1, PALD1, UROD, FRAS1, FGF4, DGKA, HES3, SLC45A3, GLRA4, SLC25A12, FAM167A-AS1, DOK7, ZDHHC1, EIF4G1, SBF1, MKNK1, CDH13, AKT3, PPP2R3A, CADM2, NHEG1, TSKU, AQP1, ARRB2, PPP1CA,
PTMS, RIPOR3, EPHA4, PROM2, MAPRE3, PCDHGC4, CRTC1, TACC2, MAGED2, ENTPD1, TMEM167B, MYO16, PRUNE2, ANKRD44, MIR934, FBXO2, CASQ1, SARS2, PLEKHG3, SPRR1A, LOC91450, LINC02898, SNORD36A, ARHGAP23, PFKFB2,
CSNK2A3, TCIRG1, ENTREP3, SLC2A2, KIRREL3, GPD2, TMEM132A, AA06, ASB9, MYF6, MXI1, MYOT, WNT16, BCDIN3D-AS1, RORC, MARCHF5, CPA1, PPEF1, BCL6B, PNMT, SHISA9, MMS19, ZNF609, AGAP3, TMEM233,
PDE4A, ARHGEF26, OR2AT4, ZBTB38, LHFPL3-AS1, DYNC1I2, ID3, ABLIM3, SFRP2, CFAP299, CHI3L1, TMEM151A, KRTAP9-6, LINC00619, FHOD3, TRIP11, CDH6, FBXO32, SULF1, MIR548AI, NFE2L1, MRPL58, FOXP1, CD34, FER1L4,
LEMD1-AS1, MIR3678, MAPK8IP1, STIM2, RC3H2, LOC440040, KREMEN2, ANKRD2, MMP9, ZNRF3, SYT17, BDH1, FAM187A, RGS3, GRHL3, MEGF8, PRR5, WFIKKN2, IL2RG, PAX5, SLC18A2, DCAKD, NNAT, ALG6, TJAP1,
DEMA1, ARGLU1, RAPGEF1, CHD6, SRGAP2, ARHGEF18, TAX1BP3, PTH1R, GFI1, SLC34A1, CLVS1, ZBTB18, PLCH2, C1RL, REPIN1, FOXL1, FXYD3, MARK2, TAF12, GPR162, UBXN10, TMEM114, MYO1F, FCHO1, LURAP1L,
KCNH3, SMAD3, ITSN1, ADGRL2, DNAH2, PHF12, VPS37A, MIR3692, EFNA1, MIR190B, SV2A, ARPP21, MIR568, SNCG, DPYSL2, RAG1, C1RL-AS1, NEUROD6, SEC13, ANKRD13B, PTPRA, KRTAP4-1, MIR3622A, GNB2, MAP1A,
PCBP2, ANGPTL7, MIR4442, ANK2, CASP16P, MXD1, MYO5A, CCDC178, MIR3131, HOXA1, KIT, LZTS2, ATG9A, NLN, HUWE1, SLC43A2, OPCML, PRKCB, ITGA5, SLC5A7, CACNA2D3, NELL1, LSM12, SSPOP, MIR548F1,
MIR4467, CNRIP1, EGFLAM, WDR20, FGF8, SRRM4, PLEKHG1, SNTA1, ITGA6, MIR3973, SPOCK2, PARVA, ALCAM, TRIQK, DNAH3, KRTAP9-7, SSTR2, ECE2, MIR1-1, EGFR, STK32B, UBR3, ELMO2, UNC5C, USO1,
LIG1, LINC00640, CAMKV, MIR1266, PLCL2, L2HGDH, PCDH15, CPEB4, SNX33, RUFY3, LOC100506422, PCNX1, DACH2, NYX, TMPRSS13, SDF2, MAPRE2, UNQ6494, SCRIB, DDX17, CYTH3, STARD8, SORBS1, SMAD5-AS1, CAPRIN1,
XIRP2, ZNF567, GRIN2D, CC2D1A, LIN28A, MUSK, COL15A1, OXSR1, RASGRP3, EPS15L1, NR1D1, MLIP, SNORA35, COL13A1, PCDH1, FAM194C, ODAD2, SLC34A3, CDH5, LOC729950, HOXC9, MIR4755, RUNX1T1, WASHC3, EYA2,
P2RX3, PPP2R2B, KIRREL3-AS3, BIN3, TSC1, OPTC, KSR1, DGKZ, GNB3, MIR5191, WHR1, SSMEM1, IFI27L2, ABCC11, MIR4272, INS, DEF6, GDAP2, KCNS3, SEL1L3, MSH5-SAPCD1, IRX2, JAM2, PNISR, DCLK1,
TSHR, LPO, GALNT13, MIR646HG, ZNF687, CSRNP3, HMGCS2, STAC3, ATPAF2, ONECUT2, MIR106A, DVL3, LDB3, TTC22, IQCC, LY6G6D, ARHGAP18, ATN1, USP27X, MYL1, PKP4, ANKZF1, LOC148696, RARA, MIR4729,
CAPN13, PTPRVP, TCF4, DDX31, BICD1, TMEM8B, KMT2E, LINC00609, MIR3605, DTX4, MEX3A, ERGIC1, PRTFDC1, SYNE1, OGA, MIR1284, ATXN7L1

Set: TAL1
T-cell acute lymphocytic leukemia 1.  (NCBI Entrez Gene Database, 6886)
